# DNA replication, Okazaki fragment processing (GO:0033567)

Organism: Homo sapiens
Source: miEAA, GO Annotations indirect mature

microRNAs (45):
hsa-let-7a-5p, hsa-let-7b-5p, hsa-let-7c-5p, hsa-let-7d-5p, hsa-let-7e-5p, hsa-let-7f-5p, hsa-let-7g-5p, hsa-let-7i-5p, hsa-miR-1199-3p, hsa-miR-18a-3p, hsa-miR-18b-3p, hsa-miR-202-3p, hsa-miR-24-3p, hsa-miR-3157-3p, hsa-miR-3178, hsa-miR-3613-3p, hsa-miR-3929, hsa-miR-4284, hsa-miR-4458, hsa-miR-4478, hsa-miR-4486, hsa-miR-4500, hsa-miR-4649-5p, hsa-miR-4684-5p, hsa-miR-4793-3p,
hsa-miR-485-5p, hsa-miR-508-5p, hsa-miR-548an, hsa-miR-548c-3p, hsa-miR-6499-5p, hsa-miR-6512-3p, hsa-miR-661, hsa-miR-665, hsa-miR-6720-5p, hsa-miR-6729-5p, hsa-miR-6849-3p, hsa-miR-6884-5p, hsa-miR-6888-5p, hsa-miR-7160-5p, hsa-miR-7162-3p, hsa-miR-766-3p, hsa-miR-7703, hsa-miR-7977, hsa-miR-939-3p, hsa-miR-98-5p
